Organism: Homo sapiens
Source: Harmonizome dataset TISSUES Text-mining Tissue Protein Expression Evidence Scores
Set type: tissue
Association: protein-tissue associations from automated text-mining of biomedical literature
Measurement: association by text-mining

Genes (34):
- EIF6 (eukaryotic translation initiation factor 6)
- NPS (neuropeptide S)
- TUBA1A (tubulin alpha 1a)
- GNRH1 (gonadotropin releasing hormone 1)
- GOT1L1 (glutamic-oxaloacetic transaminase 1 like 1)
- CDK20 (cyclin dependent kinase 20)
- POR (cytochrome p450 oxidoreductase)
- TAC1 (tachykinin precursor 1)
- MARCHF7 (membrane associated ring-CH-type finger 7)
- GAST (gastrin)
- PROC (protein C, inactivator of coagulation factors Va and VIIIa)
- PPY (pancreatic polypeptide)
- CNR1 (cannabinoid receptor 1)
- CCK (cholecystokinin)
- POMC (proopiomelanocortin)
- SRR (serine racemase)
- ACHE (acetylcholinesterase (Yt blood group))
- NBPF10 (NBPF member 10)
- VIPR1 (vasoactive intestinal peptide receptor 1)
- RHO (rhodopsin)
- RALA (RAS like proto-oncogene A)
- SST (somatostatin)
- TDO2 (tryptophan 2,3-dioxygenase)
- NDUFB11 (NADH:ubiquinone oxidoreductase subunit B11)
- LARS1 (leucyl-tRNA synthetase 1)
- PDYN (prodynorphin)
- CRH (corticotropin releasing hormone)
- NPY (neuropeptide Y)
- FAAH (fatty acid amide hydrolase)
- UCN (urocortin)
- SCN10A (sodium voltage-gated channel alpha subunit 10)
- MLN (motilin)
- HDC (histidine decarboxylase)
- GAD1 (glutamate decarboxylase 1)

Gene list: cerebral ganglion
The cerebral ganglia are primarily sensual centres, that compute information from the eyes as well as from the tactile and position sensors (statocystes). Besides coordination they also serve the locational memory of a snail. (BRENDA Tissue and Enzyme Source Ontology, BTO_0001843)
